Transcription factor: MYC (MYC proto-oncogene, bHLH transcription factor)
Species: Homo sapiens
Database: ChEA3 tissue library, heart
Content: genes co-expressed with the factor in samples of this tissue

Co-expressed genes (299):
FOSL1, CDC42EP2, CLCF1, CDKN1A, PNMA2, MMP19, ERFE, AC098614.2, GCLM, THEM5, TNFRSF10B, CHIC2, TNFRSF1A, GFPT2, TWIST2, VAX2, IFI16, QSOX1, TXNRD1, NGF, PLK3, ANGPTL4, TRIM25, TPBG, ERN1,
PPP1R18, SH3RF1, SPHK1, SHC1, CFAP300, TRAM2, EDEM1, SPSB1, SRXN1, ESYT1, LGALS1, SLC1A5, DKK1, XPO6, PLAUR, CSGALNACT2, SESN2, AOX1, MSC, PXDC1, SLC66A1LP, ARHGEF2, PVR, IRAK1, SACK1G,
TFE3, SERPINB8, SBNO2, TNFAIP6, GCKR, SLC38A2, NRBF2, DAGLB, MYH9, P4HB, G6PD, AFAP1, UBE2Z, CD44, DDIT3, ANXA1, SLC25A43, NUMBL, PLEKHO2, SERPINE1, RCN3, DDR2, AXL, KCNS1, SLC3A2,
NOL6, CARS1, TMEM165, RASA3, SEC61A1, CDC42EP1, LRRC8E, GGN, JOSD1, TRIB3, PTX3, EPS8, SLFN5, AMOTL2, PXDN, NDEL1, EHD2, RGS20, ADAMTS1, SPRED3, ADORA2B, TWF1, UGCG, LTBR, GLIS3,
TICAM1, PCDHGA12, ABCC1, MAN2B1, PLOD3, PNPLA6, ELL, OSMR, ELOVL1, EDA2R, MVP, TMEM43, DCAF4, HRH1, SLC7A11, PISD, TOX2, FGF2, SARS1, SLC35F6, FBLN2, SLC2A6, IL6, SLC52A2, CEP170B,
SLC7A5, COL6A2, TM9SF1, EGFR, SGTB, GDF15, SLC9D1, ADM2, NMI, MICAL2, TIMP1, FBN1, PI4K2A, ASL, GNG12, PAPSS2, IL13RA2, COL4A4, PHLDA1, MMP17, MT2A, NADK, WFDC3, RP11-564D11.3, TNFRSF10D,
TBC1D2, ANXA5, FRMD8, SRPRA, SHISAL1, SH3BGRL3, AHR, RNF41, NCLN, CMKLR2, GPRIN1, COL6A1, SGPP1, RBCK1, ROM1, SGK1, VASN, VGLL3, SBDSP1, COL8A1, RND3, LMNA, AP2A1, FAM24B, OSCAR,
SNX33, EPHA2, LURAP1L, BLOC1S3, TNFRSF12A, ABL1, CYTH3, LRP1, ATL3, DAW1, YDJC, TSPAN4, MICAL1, RP11-443P15.2, ALDH1L2, LRP10, ABC13-48559800H2.1, SLC41A2, MEDAG, FRMD6, SLC2A10, LIF, CERCAM, QSOX2, TSPO,
TSSK5P, MCL1, LOXL2, NAGLU, CCN2, RUNX1, RPS6KA2, SLC20A1, NNMT, RRBP1, ANXA2, ITGA5, LXN, HTATIP2, ADAMTS2, EXT2, RRAS2, RAB36, NFKB2, PID1, FAS, ATP8B1, RAC2, VKORC1, BUD31,
ZFYVE1, CLMP, PLPPR2, ALG1L6P, ALG1, LRRC59, CCN1, EMP1, COMT, DHX37, QRFP, RAPH1, NIBAN2, KCTD5, TMEM115, PLOD1, DGKQ, GARS1, RUSC2, ANKRD13A, PCDHGB5, IGF2R, SMARCD2, WARS1, RAB11FIP5,
STIMATE, H2AJ, TOR1A, FNDC4, LATS2, GJD3, ASB1, FICD, IKBIP, SSTR1, GSDME, IL10RB, AP2S1, UNC93B1, SEL1L3, WDR46, FN1, FAM53A, ATP13A1, JADE2, CSF1, HSPA5, CTTN, FTSJ1, IL1A,
RAB8B, CFAP157, CCDC71L, GTPBP2, TP53, PPARD, XBP1, B4GALT1, NOCT, YY2, ADAM9, PRR15, CBLN3, BCL10, STX1A, BORCS8-MEF2B, RPN2, TSSK6, TCEA1, SPOCK1, TRIP6, RNF6, YARS1, CNTNAP1
